# Pulmonary artery agenesis

Organism: Homo sapiens
Source: Enrichr library Rare Diseases AutoRIF ARCHS4 Predictions
Set type: genes associated with a disease
Resource: https://amp.pharm.mssm.edu/geneshot/

Genes (200):
RRBP1, FTCD, MAPKAPK2, AKR1C4, CYP2C8, CPB2, FURIN, SLC39A14, HEG1, AGXT, ORM2, ECE1, ATP13A3, CD81, HAO1, ZC3H7B, UPF1, ITIH1, ARHGAP31, LAMC1, DLST, SLC2A2, ZDHHC5, SDF4, APLP2,
TRIP12, APOC1, CYP2E1, MGAT1, CLIC4, F11, MST1, CFH, SH3PXD2A, TJP2, SUPT6H, FGA, SERPING1, SPTBN1, F7, FGB, SERPINC1, NDST1, NAGLU, FNDC3B, EPAS1, HPD, KNG1, C4B, SNX33,
UGT1A4, PAH, AFF4, MYO1B, CFB, RP4-608O15.3, NOMO1, OAF, ALB, MYO1C, TLN1, ACTN1, PROC, ITIH4, CYP2C9, UROC1, UGT2B4, HP, C4BPA, SLC22A1, GNS, C6, LRP1, KIF13A, CYP2D6,
MGAT4B, VTN, APOA5, NUCB1, GYS2, MTND4P20, NID1, FGL1, MYH9, ARHGEF11, TAOK2, SLC22A7, UGT2B10, PALM2AKAP2, INHBC, SERPINF2, TBC1D2B, ACSM5, UGT2B7, TRIP10, INF2, ENG, JCAD, CTNND1, NOP9,
TMBIM1, SEC61A1, SPSB1, IL13RA1, CTNNA1, APOC4-APOC2, APOH, C3, ABL1, LAMB2, IL6ST, DPYS, SURF4, ANGPTL3, NOMO2, SLCO1B1, WDR1, SELENOP, HDLBP, ATRN, ACO1, TGOLN2, MBL2, F9, F2,
TMEM63B, PLXND1, CYP4A11, TPM4, SASH1, C8B, C3P1, ITGB5, PXDC1, GLUD1, AFM, SLC39A7, TNS3, CERS2, KIF1C, LAMB1, LAMP1, HSD17B6, RP5-966M1.6, SAA4, IGF2R, ALDH4A1, P4HB, ISY1-RAB43, CFHR5,
C8A, BAAT, TIMP2, TDO2, ARG1, ADH6, RAB11FIP5, CFHR2, CDC42BPB, ADH1B, H6PD, SLC38A3, HPR, PLEKHM2, ANO6, ADAM9, HPX, AMBP, ITIH3, ASGR2, EPHX1, SEC16B, C1S, TM9SF3, SNX9,
ADH1A, AOX1, ORM1, HGD, C4A, PICALM, ABCB4, BOK, OTC, TSPAN9, MMP14, ITGB1, C9, UBR4, SLC12A4, TGFBR2, PC, C1R, SERPINA4, PLG, COL18A1, MAT1A, ABCG8, STEAP3, NFE2L1
